Gene set: atrioventricular valve morphogenesis
Species: Danio rerio
Database: FishEnrichr library Phenotype GeneRIF Predicted zscore
Set type: genes predicted for the term from their co-expression with genes already linked to it

Genes (117):
adgra2, akt2, amotl2a, angptl2b, boc, cav1, cavin1b, ccdc80, cd2ap, cdh2, cdh5, cdon, cnn2, col12a1b, col18a1a, col1a1a, col1a1b, col4a6, creb3l2, ctsk, dlx3b, dusp6, efemp2a, ephb4a, ephb4b,
erbb2, fgfr1a, fgfr2, flncb, fn1a, foxc1a, foxc1b, frem1b, frem3, fzd2, fzd7a, gfpt1, gli1, gli2a, gli2b, gna12a, gpc4, heg1, hmcn2, hspa12b, igf2b, igf2bp1, il6st, ism1, itga8,
itgav, itgb1a, jag1b, jam3b, jupa, kank2, kdm6ba, kdr, kdrl, kitlga, kremen1, krt8, lama1, lama5, lamb1a, lbx2, lrp5, ltbp3, macf1a, mmp14a, mmp14b, mmp15a, mmp15b, mmp2, mvp,
myh10, myh9a, myo18ab, myo1cb, net1, notch1b, notch2, notch3, ntn2, pard6gb, pdgfra, pdgfrb, piezo1, plod1a, plxnb2a.1, prdm5, ptch2, rock2a, runx1, scube3, sdc2, sfrp2, slit3, smad1, smo,
sox9a, sulf1, tbx20, tfap2c, tgfb1a, tgfb3, tie1, tp63, vclb, vgll4b, vwa2, wls, wnt3a, wnt5b, wwtr1, yap1, zbtb16a
